OR7D2
Homo sapiens, miEAA, NPInter mature

microRNAs (3):
- hsa-miR-3133
- hsa-miR-455-3p
- hsa-miR-548n
